# ectodermal dysplasia syndrome

Organism: Homo sapiens
Source: GenCC gene-disease validity submissions

Genes (3):
- CTSC (cathepsin C): strong (autosomal recessive, Illumina) PMID:11886537 PMID:18294227
- RIPK4 (receptor interacting serine/threonine kinase 4): strong (autosomal recessive, Ambry Genetics)
- SMARCAD1 (SNF2 related chromatin remodeling ATPase with DExD box 1): definitive (autosomal dominant, Illumina) PMID:24909267 PMID:26932190

Identifier: MONDO:0019287
